CHST14 (Homo sapiens): relations recorded in MSigDB transcription factor motif sets

CHST14 has its expression controlled by MAZ; SP1; TFCP2.